GO term: regulation of mitochondrial membrane potential
Species: Dictyostelium discoideum
Database: Gene Ontology annotations
Description: Any process that modulates the establishment or extent of the mitochondrial membrane potential, the electric potential existing across the mitochondrial membrane arising from charges in the membrane itself and from the charges present in the media on either side of the membrane.
Identifier: GO:0051881
Parent terms: is a regulation of membrane potential
Child terms with annotated genes: positive regulation of mitochondrial membrane potential (8)
Aspect: biological process
Evidence codes: IMP mutant phenotype

Genes annotated directly (1):
- aif (apoptosis inducing factor): involved in, IMP PMID:27663234

Further genes annotated to more specific terms (8):
- pARTg (Appr-1-p processing domain-containing protein)
- pARTf (WWE domain-containing protein)
- adprt1B (NAD+ ADP-ribosyltransferase)
- adprt4 (BRCT domain-containing protein)
- adprt3 (NAD+ ADP-ribosyltransferase)
- DDB_G0286613 (14-3-3 family protein)
- adprt1A (NAD+ ADP-ribosyltransferase)
- DDB_G0289141 (BRCT domain-containing protein)
